Organism: Rattus norvegicus
Source: Rat Genome Database disease ontology annotations
Evidence codes: ISO sequence orthology

Genes annotated directly (19):
- Stx1b (syntaxin 1B): ISO from ClinVar PMID:18691641
- Dnah11 (dynein, axonemal, heavy chain 11): ISO from ClinVar PMID:25741868
- Dnaaf4 (dynein axonemal assembly factor 4): ISO from CTD | susceptibility, ISO from OMIM
- Nexmif (neurite extension and migration factor): ISO from ClinVar PMID:25741868
- Slc6a3 (solute carrier family 6 member 3): ISO from CTD PMID:35940320
- Pcdh19 (protocadherin 19): ISO from ClinVar PMID:25741868
- Kcnh1 (potassium voltage-gated channel subfamily H member 1): ISO from ClinVar PMID:25741868
- Nsd1 (nuclear receptor binding SET domain protein 1): ISO from ClinVar PMID:15452385
- Frmd5 (FERM domain containing 5): ISO from ClinVar PMID:25741868
- Trmu (tRNA mitochondrial 2-thiouridylase): ISO from ClinVar PMID:19732863
- Nr2f1 (nuclear receptor subfamily 2, group F, member 1): ISO from ClinVar PMID:28492532
- Chrna4 (cholinergic receptor nicotinic alpha 4 subunit): ISO from ClinVar PMID:25741868
- Kcnb1 (potassium voltage-gated channel subfamily B member 1): ISO from ClinVar PMID:25741868
- Drd4 (dopamine receptor D4): ISO PMID:14755455
- Prickle2 (prickle planar cell polarity protein 2): ISO from ClinVar PMID:25741868
- Ncan (neurocan): ISO from ClinVar PMID:28839234
- Foxp2 (forkhead box P2): ISO PMID:21897444
- Dcdc2a (doublecortin domain containing 2a): ISO PMID:25130614 | susceptibility, ISO PMID:19238550; ISO PMID:20068590; ISO PMID:22750057; 1 more
- Kcna1 (potassium voltage-gated channel subfamily A member 1): ISO from ClinVar PMID:25741868

Genes annotated directly: ISO from ClinVar (5):
- Phip (PHIP subunit of CUL4-Ring ligase complex)
- Ankrd11 (ankyrin repeat domain 11)
- Dscam (DS cell adhesion molecule)
- Trrap (transformation/transcription domain-associated protein)
- Brwd3 (bromodomain and WD repeat domain containing 3)

Shown not to apply (1):
- Foxp2 : no association, ISO PMID:21897444

Further genes annotated to more specific terms (2):
Orai1, Stim1

Disease: dyslexia
A reading disorder resulting from a developmental reading disability involving the inability to process graphic symbols resulting in impairment of reading ability.
Identifier: DOID:4428
Synonyms: Developmental Dyslexia; developmental dyslexias; developmental reading disabilities; Developmental Reading Disability; Developmental Reading Disorder; developmental reading disorders
Parent terms: is a reading disorder; is a language disorder
Child terms with annotated genes: Stormorken syndrome (2); alexia (1)
